Organism: Sus scrofa
Source: Gene Ontology annotations
Aspect: biological process
Evidence codes: IEA electronic annotation

Genes annotated directly: involved in, IEA (5):
- INAVA (innate immunity activator)
- NOTCH1 (notch receptor 1)
- TNFAIP3 (TNF alpha induced protein 3)
- NAGK (N-acetylglucosamine kinase)
- JAG1 (jagged canonical Notch ligand 1)

Further genes annotated to more specific terms (8):
ARHGEF2, CHMP5, IRF5, LDOC1, PTPN22, RIPK2, TRIM41, VIM

GO term: response to muramyl dipeptide
Any process that results in a change in state or activity of an organism (in terms of movement, secretion, enzyme production, gene expression, etc.) as a result of a muramyl dipeptide stimulus. Muramyl dipeptide is derived from peptidoglycan.
Identifier: GO:0032495
Parent terms: is a response to nitrogen compound; is a response to oxygen-containing compound
Child terms with annotated genes: cellular response to muramyl dipeptide (8)
